fumarate hydratase activity
Dictyostelium discoideum, Gene Ontology annotations

Catalysis of the reaction: (S)-malate = fumarate + H2O.

Identifier: GO:0004333
Parent terms: is a hydro-lyase activity
Aspect: molecular function
Evidence codes: IBA biological aspect of ancestor; IEA electronic annotation; ISS sequence or structural similarity

Genes annotated directly (1):
- fumH (fumarate hydratase): enables, IEA; ISS; IBA
